Relations of Homo sapiens GADD45G in MSigDB transcription factor motif sets, through Pathway Commons

GADD45G has its expression controlled by AHR; GATA1; JUN; LMO2; MAFG; MAX; MAZ; MYC; MYCN; MYOD1; NFE2; NFE2L1; NFE2L2; PAX4; PITX2; POU2F1; REPIN1; SMAD3; SP3; SRF; STAT5A; TCF12; TCF3; ZNF384.